metathoracic tarsal segment 2
Drosophila melanogaster, Alliance of Genome Resources curated wild-type expression

Second tarsal segment of the metathoracic leg. Proximally it articulates with the metatarsus, and distally with the third tarsal segment. It has 6 transverse rows of bristles (TR).

Identifier: FBbt:00004715
Synonyms: T3 tarsal segment 2
Parent terms: is a tarsal segment 2; is a metathoracic tarsal segment

Genes expressed here (1):
- Ir76b (Ionotropic receptor 76b): (adult stage, in situ reporter) PMID:28099851
